Bed nuclei of the stria terminalis, posterior division, principal nucleus
Mus musculus, Enrichr library Allen Brain Atlas

Set type: genes expressed above or below the brain average in a brain structure
Resource: http://www.brain-map.org/

Up-regulated or higher (301):
A1bg, Adamts18, Adcy5, Adcy6, Adgrg1, Ak7, Alk, Ankrd1, Ankrd45, Ap4m1, Hap1, Apln, Apobec4, Aqp2, Ar, Arhgap36, Arl6, Arvcf, Ascl1, Avp, Awat2, Baiap3, Bcl11b, Bex4, Blcap,
Brd1, Brdt, C11ORF94, C19ORF57, C1ORF192, C20ORF194, C22ORF23, C2ORF44, C6ORF201, Ca13, Ca9, Cadm1, Cadps2, Calb1, Calcr, Camk2d, Cartpt, Casd1, Ccdc6, Cd209a, Cdh4, Ceacam20, Cep152, Cep295nl, Col25a1,
Col2a1, Cop1, Coq8b, Cpne2, Crb1, Crh, Crhr2, Crim1, Crls1, Crocc, Dbn1, Ddah1, Dlk1, Dlx6, Dock10, Dock6, Drd1, Dsg4, Ebf2, Ece2, Ecel1, Eef1a1, Eef1b2, Efna5, Enkur,
Eno4, Epm2aip1, Erbb4, Ergic2, Esr1, Esr2, Esyt3, Ets2, Exosc6, Ezr, Fbxo10, Fbxo22, Fhl1, Fmo5, Frmpd2, Fstl5, Fxyd6, Fyb2, Gabrb1, Gabrg1, Gabrq, Gad1, Gad2, Gal, Galnt5,
Galr1, Gap43, Gdpd2, Glt6d1, Gnai2, Got1l1, Gpc3, Gpr101, Gpr17, Gpr22, Gpr83, Gpr88, Gpx1, Gpx3, Gpx6, Grb10, Greb1, Gria1, Grik1, Grk5, Ngb, Hes5, Hnrnph3, Hoxa10, Hoxb8,
Hsbp1, Hydin, Id4, Igsf5, Ikzf2, Il18rap, Il1rl2, Il20, Il36a, Inpp4b, Isyna1, Itgb3, Itm2c, KIAA2018, Klhl21, LOC101929327, LOC728392, Lrrc20, Lrrc36, Lrrc46, Ly6h, Lypd1, Magel2, Magohb, Map3k1,
Map3k15, Mef2a, Mefv, Mesd, Mest, MGC50722, Mmp12, Morn1, Moxd1, Mrpl41, Msln, Mttp, Musk, Myo1a, N4bp2, Nadsyn1, Nags, Nell1, Nenf, Neu3, Nipal3, Nnat, Npb, Npl, Nrp2,
Nrsn2, Nts, Oprd1, Or4k5, Otof, Oxt, P3h3, Pak3, Parp8, Pcdh17, Pcdh18, Pcdh8, Pcdhgc3, Pde10a, Pdgfra, Pdilt, Pdyn, Pdzrn4, Pea15a, Peg10, Pex7, Pgrmc1, Phf5a, Phka1, Pigs,
Pla2g3, Plagl1, Pnoc, Poll, Postn, Prkg1, Prlr, Ptchd3, Ptpdc1, Ptpn5, Rarres2, Rbbp6, Rbm27, Rcn1, Rerg, Rev3l, Rgs17, Rgs2, Rgs20, Rgs9, Ric8b, RNASET2, Rps2, Rps21, Rps3,
Rps6ka2, Rreb1, Rrm2, Rtl5, Rxfp3, S1pr3, Scg2, Scn5a, Sec31b, Sec61a2, Sesn2, Sesn3, Sgcg, Sgsm1, Sh3gl3, Slc12a1, Slc32a1, Slc40a1, Slc45a2, Slc9a3, Snx31, Sox2, Sox4, Spata18, Spata22,
Spcs2, Spg21, Spint2, Spock3, Ssbp4, Syt10, Syt6, Sytl4, Tac2, Taf15, Tbc1d10c, Tex22, Thbs3, Thsd1, Tial1, Tifa, Timp2, Tlr9, Tmeff2, Tmem200a, Tmem215, Tmem86a, Tnfsf13, Tro, Trpc4,
Ttc21a, Txndc5, Tyrp1, Ucn3, Ugt2b5, Unc5d, Usp11, Usp29, Vamp2, Wdr6, Wfs1, Whrn, Wnt16, Wsb1, Xpo1, Xpr1, Xrra1, Zbtb7b, Zc3h12d, Zcchc12, Zdbf2, Zfp667, Zhx3, Zmym3, Zmym5,
Zmym6

Down-regulated or lower (300):
Abca5, Abca6, Abcd4, Abhd16b, Abhd6, Abraxas1, Adam18, Adam2, Adss1, Agtpbp1, Akt1s1, Alg1, Ambn, Ankrd49, Anxa1, Aoc2, Ap4b1, Apba1, Aplf, Aplnr, Arhgef37, Arl6ip4, Armcx3, Arrdc2, Arsa,
Atp6v1g1, B3galnt2, B3gat2, Barhl1, Bcat2, Bche, Bcl2l12, Bfar, Bhmt, Blzf1, Bmp5, Brcc3, Brsk2, C10ORF11, C12ORF42, C16ORF59, C17ORF67, C18ORF54, C1galt1, C5ar1, Cacng7, Cad, Ccdc7a, Ccnh, Cd164l2,
Cd177, Chchd1, Chchd5, Clec12b, Clrn1, Clybl, Cmtm3, Cog6, Coq6, Coq9, Cox10, Cox11, Cpeb1, Cpn2, Cstf1, Cxcl16, Cyp39a1, Dapk3, Ddx56, Ddx59, Dnajc1, Dnase1l1, Dram2, Drg2, Ehd2,
Ehmt2, Eif2b4, Emilin2, Eml4, Erbb2, Fam234a, Farsa, Fbxl15, Fbxo40, Fmr1, Foxi1, Foxo4, Frrs1, Fsd1l, Fzd9, G6pc2, Gab3, Gal3st4, Gale, Gcgr, Gja8, Gk5, Glb1, Gle1, Glrx,
Gnptab, Gpr18, Gtf2h4, Gsr, Hax1, Hebp2, Herpud2, Hmox2, Hoxc4, Hspb3, Hspb6, Hyal2, Idi1, Il11ra1, Impa2, Invs, Irf9, Kank4, Kcnc4, Kcnn4, Kcnu1, Kdg4, Kdm2b, KIAA0196, KIAA0586,
KIAA0825, Kif13b, Klc2, Kpna1, Krt73, Lman2, LOC100129361, LOC102723903, Loxl1, Lpar3, Lrig2, Lrit1, Lrrc14b, Lrrcc1, Lrriq3, Lrrn4cl, Ltb, Mafg, Manba, Mapk13, Marchf2, Meltf, Mep1a, Mettl15, Mfsd6,
Mindy3, Mipol1, Mlx, Mlxipl, Mreg, Mrpl11, Mrpl32, Mrpl47, Mrps25, Mtch2, Mtf1, Naa20, Ndufb2, Nfkbie, Nhlrc1, Nkiras1, Nlrp10, Nop53, Nr1h2, Nr1i3, Ntng2, Nup54, Olfml2b, Or10s1, Or13d1,
Or1j1, Or51s1, P4ha3, Pacsin3, Pam16, Pcdhb16, Pdhx, Pef1, Pigc, Pinx1, Pipox, Pla2g4b, Plaat3, Plin5, Pno1, Polh, Rpa2, Polrmt, Pparg, Ppil3, Ppm1b, Ppm1g, Prelid3b, Prrg2, Pgf,
Ptk7, PTPN20B, Rab11fip5, Rabep2, Rara, Rbm41, Rc3h1, Pan2, Rhoh, Rigi, Rpa1, Rpusd3, Rusc2, Saa1, Samd15, Scgb3a1, Sclt1, Scnn1b, Scrt1, Sdhaf4, Sec23a, Sfn, Shmt2, Siglece, Sirt3,
Sirt6, Slc10a6, Slc20a1, Slc22a16, Slc25a46, Slc25a5, Slc30a3, Slc38a9, Slc6a14, Slco4a1, Slu7, Smcr8, Smg6, Snap23, Socs4, Sox15, Sox21, Spata20, Spon2, Sstr3, Ssu72, St3gal3, St8sia5, Stat1, Stk3,
Stmn4, Sucnr1, Szt2, Tada1, Taf13, Tarm1, Tas1r2, Tbc1d2b, Tex101, Tgfbrap1, Thap1, Tmem135, Tmem139, Tmem184c, Tmem208, Tmem221, Tmem60, Tmem87a, Tmprss4, Tnk1, Tomm40l, Traf3ip3, Trdn, Trim29, Tsc22d2,
Tsc22d4, Tsen2, Tsen54, Ttbk1, Ttc22, Ubxn8, Uggt2, UGT2B10, Usp16, Usp51, Utp14a, Vmo1, Vps18, Wnt1, Wwp1, Ythdf1, Zbp1, Zfp382, Zfp69, Zfp691, ZNF174, ZNF175, ZNF438, ZNF471, Zyx
